CCPA
Homo sapiens, DGIdb

Targets (4):
- ADORA2A (adenosine A2a receptor): agonist; GuideToPharmacology
- ADORA2B (adenosine A2b receptor): agonist; GuideToPharmacology
- ADORA1 (adenosine A1 receptor): agonist; GuideToPharmacology
- ADORA3 (adenosine A3 receptor): agonist; GuideToPharmacology
